Disease: nasopharyngeal disease
Species: Saccharomyces cerevisiae S288C
Database: Alliance of Genome Resources disease annotations
Description: Pathological processes involving the NASOPHARYNX.
Identifier: DOID:9561
Synonyms: Diseases of Nasopharynx; nasopharyngeal diseases; Nasopharynx Disease; Nasopharynx Diseases
Parent terms: is a Pharyngeal Diseases; is a upper respiratory tract disease
Child terms with annotated genes: Nasopharyngeal Neoplasms (14)
Evidence codes: IEA electronic annotation

Associated genes (2):
- URA7 (CTP synthase URA7): marker via orthology, IEA based on CTPS1 (Hsa)
- URA8 (CTP synthase URA8): marker via orthology, IEA based on CTPS1 (Hsa)

Further genes annotated to more specific terms (14):
RAD52, MEC1, HOG1, CPR1, SMX2, SME1, BUD2, RAD4, EST2, TEL1, SMX3, SWT21, SMD1, CPR3
